Organism: Xenopus laevis
Source: Alliance of Genome Resources disease annotations
Evidence codes: IEA electronic annotation

Associated genes (71):
- ache.L (acetylcholinesterase (Cartwright blood group) L homeolog): implicated via orthology, IEA based on ACHE (Hsa)
- ache.S (acetylcholinesterase (Cartwright blood group) S homeolog): implicated via orthology, IEA based on ACHE (Hsa)
- adra1a.L (adrenoceptor alpha 1A L homeolog): implicated via orthology, IEA based on ADRA1A (Hsa)
- adra1a.S (adrenoceptor alpha 1A S homeolog): implicated via orthology, IEA based on ADRA1A (Hsa)
- aldh2.L (aaldehyde dehydrogenase 2 family member L homeolog): implicated via orthology, IEA based on ALDH2 (Hsa)
- ankk1.L (ankyrin repeat and kinase domain containing 1 L homeolog): implicated via orthology, IEA based on ANKK1 (Hsa)
- arrb2.L (arrestin beta 2 L homeolog): implicated via orthology, IEA based on ARRB2 (Hsa)
- arrb2.S (arrestin beta 2 S homeolog): implicated via orthology, IEA based on ARRB2 (Hsa)
- bche.L (butyrylcholinesterase L homeolog): marker via orthology, IEA based on BCHE (Hsa)
- bche.S (butyrylcholinesterase S homeolog): marker via orthology, IEA based on BCHE (Hsa)
- bchel.L (butyrylcholinesterase like L homeolog): marker via orthology, IEA based on BCHE (Hsa)
- bchel.S: marker via orthology, IEA based on BCHE (Hsa)
- bdnf.L (brain-derived neurotrophic factor L homeolog): marker via orthology, IEA based on BDNF (Hsa)
- bdnf.S (brain-derived neurotrophic factor S homeolog): marker via orthology, IEA based on BDNF (Hsa)
- chrm2.L (cholinergic receptor, muscarinic 2 L homeolog): implicated via orthology, IEA based on CHRM2 (Hsa)
- chrm2.S (cholinergic receptor, muscarinic 2 S homeolog): implicated via orthology, IEA based on CHRM2 (Hsa)
- cnr1.L (cannabinoid receptor 1 (brain) L homeolog): implicated via orthology, IEA based on CNR1 (Hsa)
- cnr1.S (cannabinoid receptor 1 (brain) S homeolog): implicated via orthology, IEA based on CNR1 (Hsa)
- comt.2.S (catechol-O-methyltransferase gene 2 S homeolog): implicated via orthology, IEA based on COMT (Hsa)
- comt.L (catechol-O-methyltransferase L homeolog): implicated via orthology, IEA based on COMT (Hsa)
- comt.S (catechol-O-methyltransferase S homeolog): implicated via orthology, IEA based on COMT (Hsa)
- creb1.L (cAMP responsive element binding protein 1 L homeolog): implicated via orthology, IEA based on CREB1 (Hsa)
- creb1.S (cAMP responsive element binding protein 1 S homeolog): implicated via orthology, IEA based on CREB1 (Hsa)
- crhbp.L (corticotropin releasing hormone binding protein L homeolog): implicated via orthology, IEA based on CRHBP (Hsa)
- crhbp.S (corticotropin releasing hormone binding protein S homeolog): implicated via orthology, IEA based on CRHBP (Hsa)
- cyp2b6.L (cytochrome P450 family 2 subfamily B member 6 L homeolog): implicated via orthology, IEA based on CYP2B6 (Hsa)
- drd2.L (dopamine receptor D2 L homeolog): implicated via orthology, IEA based on DRD2 (Hsa)
- drd2.S (dopamine receptor D2 S homeolog): implicated via orthology, IEA based on DRD2 (Hsa)
- drd4.L (dopamine receptor D4 L homeolog): implicated via orthology, IEA based on DRD4 (Hsa)
- drd4.S (dopamine receptor D4 S homeolog): implicated via orthology, IEA based on DRD4 (Hsa)
- gabbr1.L (gamma-aminobutyric acid (GABA) B receptor, 1 L homeolog): implicated via orthology, IEA based on GABBR1 (Hsa)
- gabbr1.S (gamma-aminobutyric acid (GABA) B receptor, 1 S homeolog): implicated via orthology, IEA based on GABBR1 (Hsa)
- gabrb3.L (gamma-aminobutyric acid (GABA) A receptor, beta 3 L homeolog): implicated via orthology, IEA based on GABRB3 (Hsa)
- gabrb3.S (gamma-aminobutyric acid (GABA) A receptor, beta 3 S homeolog): implicated via orthology, IEA based on GABRB3 (Hsa)
- gabrg2.L (gamma-aminobutyric acid (GABA) A receptor, gamma 2 L homeolog): implicated via orthology, IEA based on GABRG2 (Hsa)
- gabrg2.S (gamma-aminobutyric acid (GABA) A receptor, gamma 2 S homeolog): implicated via orthology, IEA based on GABRG2 (Hsa)
- gad1.2.L (glutamate decarboxylase 1 (brain, 67kDa), gene 2 L homeolog): implicated via orthology, IEA based on GAD1 (Hsa)
- gad1.2.S (glutamate decarboxylase 1 (brain, 67kDa), gene 2 S homeolog): implicated via orthology, IEA based on GAD1 (Hsa)
- gad1.L (glutamate decarboxylase 1 L homeolog): implicated via orthology, IEA based on GAD1 (Hsa)
- gad1.S (glutamate decarboxylase 1 S homeolog): implicated via orthology, IEA based on GAD1 (Hsa)
- gad2.L (glutamate decarboxylase 2 L homeolog): implicated via orthology, IEA based on GAD2 (Hsa)
- gdnf.L (glial cell derived neurotrophic factor L homeolog): implicated via orthology, IEA based on GDNF (Hsa)
- gdnf.S (glial cell derived neurotrophic factor S homeolog): implicated via orthology, IEA based on GDNF (Hsa)
- gria1.L (glutamate receptor, ionotropic, AMPA 1 L homeolog): marker via orthology, IEA based on GRIA1 (Hsa)
- gria1.S (glutamate receptor, ionotropic, AMPA 1 S homeolog): marker via orthology, IEA based on GRIA1 (Hsa)
- grin2a.L (glutamate receptor, ionotropic, N-methyl D-aspartate 2A L homeolog): implicated via orthology, IEA based on GRIN2A (Hsa)
- grin2a.S (glutamate receptor, ionotropic, N-methyl D-aspartate 2A S homeolog): implicated via orthology, IEA based on GRIN2A (Hsa)
- hcrt.L (hypocretin (orexin) neuropeptide precursor L homeolog): implicated via orthology, IEA based on HCRT (Hsa)
- hcrt.S (hypocretin (orexin) neuropeptide precursor S homeolog): implicated via orthology, IEA based on HCRT (Hsa)
- htr3a.L (5-hydroxytryptamine (serotonin) receptor 3A, ionotropic L homeolog): implicated via orthology, IEA based on HTR3A (Hsa)
- htr3a.S (5-hydroxytryptamine (serotonin) receptor 3A, ionotropic S homeolog): implicated via orthology, IEA based on HTR3A (Hsa)
- ngf.L (nerve growth factor L homeolog): marker via orthology, IEA based on NGF (Hsa)
- ngf.S (nerve growth factor S homeolog): marker via orthology, IEA based on NGF (Hsa)
- npy5r.L (neuropeptide Y receptor Y5 L homeolog): implicated via orthology, IEA based on NPY5R (Hsa)
- npy5r.S (neuropeptide Y receptor Y5 S homeolog): implicated via orthology, IEA based on NPY5R (Hsa)
- nr3c1.L (nuclear receptor subfamily 3 group C member 1 L homeolog): implicated via orthology, IEA based on NR3C1 (Hsa)
- nr3c1.S (nuclear receptor subfamily 3 group C member 1 S homeolog): implicated via orthology, IEA based on NR3C1 (Hsa)
- ntrk2.L (neurotrophic receptor tyrosine kinase 2 L homeolog): implicated via orthology, IEA based on NTRK2 (Hsa)
- ntrk2.S (neurotrophic receptor tyrosine kinase 2 S homeolog): implicated via orthology, IEA based on NTRK2 (Hsa)
- oprd1.L (opioid receptor delta 1 L homeolog): implicated via orthology, IEA based on OPRD1 (Hsa)
- oprd1.S (opioid receptor delta 1 S homeolog): implicated via orthology, IEA based on OPRD1 (Hsa)
- oprk1.L (opioid receptor kappa 1 L homeolog): implicated via orthology, IEA based on OPRK1 (Hsa)
- oprk1.S (opioid receptor kappa 1 S homeolog): implicated via orthology, IEA based on OPRK1 (Hsa)
- oprm1.L (opioid receptor, mu 1 L homeolog): implicated via orthology, IEA based on OPRM1 (Hsa)
- oprm1.S (opioid receptor, mu 1 S homeolog): implicated via orthology, IEA based on OPRM1 (Hsa)
- th.L (tyrosine hydroxylase L homeolog): implicated via orthology, IEA based on TH (Hsa)
- th.S (tyrosine hydroxylase S homeolog): implicated via orthology, IEA based on TH (Hsa)
- tph1.L (tryptophan hydroxylase 1 L homeolog): implicated via orthology, IEA based on TPH1 (Hsa)
- tph2.L (tryptophan hydroxylase 2 L homeolog): implicated via orthology, IEA based on TPH2 (Hsa)
- tph2.S (tryptophan hydroxylase 2 S homeolog): implicated via orthology, IEA based on TPH2 (Hsa)
- ttc12.L (tetratricopeptide repeat domain 12 L homeolog): implicated via orthology, IEA based on TTC12 (Hsa)

Disease: heroin dependence
An opiate dependence that involves the continued use of heroin despite problems related to use of the substance.
Identifier: DOID:9976
Synonyms: heroin abuse; heroin addiction
Parent terms: is a opiate dependence
